Organism: Homo sapiens
Source: Human Reference Atlas ASCT+B tables
Organ: kidney
References: PMID:31249312, PMCID:PMC6597610; https://doi.org/10.1038/s41467-019-10861-2; https://doi.org/10.1172/jci.insight.133267; https://doi.org/10.1038/s41586-020-2941-1; https://doi.org/10.1073/pnas.2005477117

Gene markers (5):
- SLC13A1 (solute carrier family 13 member 1)
- GATM (glycine amidinotransferase)
- CUBN (cubilin)
- LRP2 (LDL receptor related protein 2)
- ALDOB (aldolase, fructose-bisphosphate B)

Protein markers (1):
- LRP2 (LDL receptor related protein 2)

Cell type: Proximal Tubule Epithelial Cell, kidney
Located in: proximal tubule
